ribosome assembly (GO:0042255)
Caenorhabditis elegans, WormEnrichr library GO Biological Process GeneRIF Predicted zscore

Set type: genes predicted for the term from their co-expression with genes already linked to it

Genes (200):
abi-1, acly-2, acs-13, acs-4, apx-1, B0238.9, B0432.8, bath-40, C01F1.6, C06A1.4, C14B1.7, C16A11.3, C16C10.1, C16C8.12, C27D9.1, C27F2.7, C50E3.5, car-1, cbd-1, cdc-48.1, cdc-48.2, ced-3, cey-2, cey-3, cgh-1,
chin-1, chl-1, clk-2, cpar-1, cpb-1, cpb-3, cpg-1, cpg-2, csr-1, cul-3, cye-1, cyp-31A2, cyp-31A3, D1044.6, dagl-2, daz-1, deps-1, dgtr-1, dna-2, dog-1, duo-1, ect-2, egg-1, egg-2, egg-3,
egg-4, egg-6, ekl-7, elli-1, F26F2.7, F30F8.10, F31F6.1, F35G12.5, F54E12.2, F55A11.7, F56C9.6, gfat-1, gfat-2, gla-3, gld-3, gld-4, gldi-5, gln-5, glp-1, gtbp-1, gyg-2, H04D03.2, H05L14.2, haps-1, hcp-2,
hcp-4, herd-1, heri-1, him-3, him-6, hmg-12, hpo-40, hpo-9, hrde-1, hrpk-1, ife-3, ima-1, ima-2, K05C4.4, K07H8.9, K11H3.4, K11H3.8, K12D12.5, kars-1, kca-1, larp-5, let-99, lin-41, lotr-1, M01F1.8,
maph-1.2, memi-1, memi-2, memi-3, mex-1, mex-5, mip-1, mip-2, mre-11, mrp-4, msh-6, mut-7, nefr-1, nemp-1, nfx-1, nos-1, nos-3, npp-14, npp-7, npp-9, ntl-2.2, oma-2, oops-1, parp-1, perm-1,
pid-5, plk-2, plk-3, pod-1, ppw-1, prg-1, puf-10, puf-11, puf-3, puf-5, puf-8, pup-2, R04D3.3, R05H5.4, R06C7.2, R07B7.2, R10H10.7, R119.1, rad-54.L, rga-3, rme-2, rmh-1, rnp-8, rpl-11.1, rpn-1,
rskn-1, samp-1, scc-1, sep-1, slfl-5, smc-6, snpc-1.2, spd-1, sqv-1, sqv-2, sqv-5, such-1, sun-1, syp-5, T01C3.3, T07C4.3, T19B4.5, T23H2.3, T24D1.3, tbc-20, tbcd-1, tpxl-1, uba-1, ubxn-3, vbh-1,
wago-1, wago-4, wdr-5.3, wee-1.3, wrn-1, xnd-1, xpa-1, xpf-1, Y102A5C.5, Y32B12B.4, Y41D4B.4, Y48G1BL.5, Y53C12A.11, Y56A3A.16, Y57A10A.31, Y59A8B.21, Y65A5A.2, Y73B3A.1, Y75B12B.1, ZC434.8, zim-3, zipt-7.1, ZK637.6, zwl-1, zyg-9
